Organism: Homo sapiens
Source: miEAA, miRTarBase mature

microRNAs (2):
- hsa-miR-149-5p
- hsa-miR-324-5p

microRNA set: NELFB
